# ChREBP activates metabolic gene expression

Organism: Homo sapiens
Source: Harmonizome dataset Reactome Pathways 2024
Set type: pathway
Association: protein-pathway associations from curated pathways
Measurement: association by literature curation

Genes (8):
- ACACA (acetyl-CoA carboxylase alpha)
- ACACB (acetyl-CoA carboxylase beta)
- ACLY (ATP citrate lyase)
- AGPAT1 (1-acylglycerol-3-phosphate O-acyltransferase 1)
- FASN (fatty acid synthase)
- MLX (MAX dimerization protein MLX)
- MLXIPL (MLX interacting protein like)
- PKLR (pyruvate kinase L/R)

Link: https://reactome.org/PathwayBrowser/#/R-HSA-163765
